Gene list: GOCC_MONOATOMIC_ION_CHANNEL_COMPLEX
Species: Homo sapiens
Database: MSigDB 2026.2.Hs, GO cellular component
Description: monoatomic ion channel complex
Exact source: GO:0034702

Members (294):
ABCB8, ABCC8, ABCC9, ABHD12, ABHD6, AKAP6, AKAP9, AMIGO1, ANO6, ASPH, ATP2A1, ATP5F1A, ATP5F1B, ATP5F1C, ATP5F1D, ATP5F1E, ATP5F1EP2, ATP5MC1, ATP5MC2, ATP5MC3, ATP5ME, ATP5MF, ATP5MG, ATP5MGL, ATP5MJ,
ATP5MK, ATP5PB, ATP5PD, ATP5PF, ATP5PO, BEST1, BEST2, CACHD1, CACNA1A, CACNA1B, CACNA1C, CACNA1D, CACNA1E, CACNA1F, CACNA1G, CACNA1H, CACNA1I, CACNA1S, CACNA2D1, CACNA2D2, CACNA2D3, CACNA2D4, CACNB1, CACNB2, CACNB3,
CACNB4, CACNG1, CACNG2, CACNG3, CACNG4, CACNG5, CACNG6, CACNG7, CACNG8, CALM1, CALM2, CALM3, CASQ2, CATSPER1, CATSPER2, CATSPER3, CATSPER4, CATSPERB, CATSPERD, CATSPERE, CATSPERG, CATSPERH, CATSPERQ, CATSPERT, CATSPERZ,
CCDC51, CHRFAM7A, CHRNA1, CHRNA10, CHRNA2, CHRNA3, CHRNA4, CHRNA5, CHRNA6, CHRNA7, CHRNA9, CHRNB1, CHRNB2, CHRNB3, CHRNB4, CHRND, CHRNE, CHRNG, CLCN7, CNGA1, CNGA2, CNGA3, CNGA4, CNGB1, CNGB3,
CNIH2, CNIH3, CNTNAP2, CPT1C, CTTN, DLG2, DLG4, DPP10, DPP6, EFCAB9, EPS8, FKBP1A, FKBP1B, GABRA4, GABRB3, GABRG2, GLRA1, GLRA3, GLRB, GRIA1, GRIA2, GRIA3, GRIA4, GRID1, GRID2,
GRIK1, GRIK2, GRIK3, GRIK4, GRIK5, GRIN1, GRIN2A, GRIN2B, GRIN2C, GRIN2D, GRIN3A, GRIN3B, HCN1, HCN2, HCN3, HCN4, HSPA2, HTR3A, HTR3B, HTR3C, HTR3D, HTR3E, KCNA1, KCNA10, KCNA2,
KCNA3, KCNA4, KCNA5, KCNA6, KCNA7, KCNAB1, KCNAB2, KCNAB3, KCNB1, KCNB2, KCNC1, KCNC2, KCNC3, KCNC4, KCND1, KCND2, KCND3, KCNE1, KCNE2, KCNE3, KCNE4, KCNE5, KCNF1, KCNG1, KCNG2,
KCNG3, KCNG4, KCNH1, KCNH2, KCNH4, KCNH5, KCNIP1, KCNIP2, KCNIP3, KCNIP4, KCNJ11, KCNJ13, KCNJ14, KCNJ16, KCNJ2, KCNJ3, KCNJ4, KCNJ5, KCNJ6, KCNJ8, KCNJ9, KCNK1, KCNK4, KCNK6, KCNMA1,
KCNMB1, KCNMB2, KCNMB3, KCNMB4, KCNN1, KCNN4, KCNQ1, KCNQ2, KCNQ3, KCNQ4, KCNQ5, KCNS1, KCNS2, KCNS3, KCNV1, KCNV2, LRRC26, LRRC38, LRRC52, LRRC55, LRRC8A, LRRC8B, LRRC8C, LRRC8D, LRRC8E,
MCU, MCUB, MICU1, MICU2, MICU3, MT-ATP6, MT-ATP8, NALCN, NALF1, NRN1, OLFM2, OLFM3, ORAI1, OSTM1, PDE4B, PDE4D, PKD1, PKD1L1, PKD1L3, PKD2, PKD2L1, PRKACA, PTK2B, PTPA, RYR1,
RYR2, RYR3, SACM1L, SCN10A, SCN11A, SCN1A, SCN1B, SCN2A, SCN2B, SCN3A, SCN3B, SCN4A, SCN4B, SCN5A, SCN7A, SCN8A, SCN9A, SCNN1A, SCNN1B, SCNN1D, SCNN1G, SESTD1, SHISA6, SHISA8, SHISA9,
SMDT1, SNAP25, STAC3, STX1A, STXBP5, TRPC1, TRPC3, TRPC4, TRPC5, TRPC6, TRPC7, TRPM4, TRPV5, TRPV6, UNC79, UNC80, VAMP2, VWC2, VWC2L
